organic acid transport
Macaca mulatta, Gene Ontology annotations

The directed movement of organic acids, any acidic compound containing carbon in covalent linkage, into, out of or within a cell, or between cells, by means of some agent such as a transporter or pore.

Identifier: GO:0015849
Parent terms: is a transport
Child terms with annotated genes: alkanesulfonate transmembrane transport (3); carboxylic acid transport (239)
Aspect: biological process
Evidence codes: IEA electronic annotation

Genes annotated directly (1):
- SLC16A6 (solute carrier family 16 member 6): involved in, IEA

Further genes annotated to more specific terms (238):
ABCB11, ABCB4, ABCC1, ABCC10, ABCC11, ABCC2, ABCC3, ABCC4, ABCC5, ABCC6, ABCD1, ABCD2, ABCD3, ABCD4, ABCG2, ACE, ACE2, ACSL1, ALB, APOE, ATP8B1, BDKRB2, BEST1, BGLAP, CD36,
CLN3, CPT1B, CPT2, CRABP1, CRABP2, CTNS, DRD2, DRD3, DRD4, F6W7U4, FABP1, FABP12, FABP2, FABP3, FABP4, FABP5, FABP6, FABP7, FABP9, FOLR1, FOLR2, GJA1, GOT2, KCNK1, LEP,
LLGL2, LOC717517, LRP2, LRRC8A, LRRC8B, LRRC8C, LRRC8D, LRRC8E, LYN, LYPLA1, MFSD12, MFSD2A, MPC1, MPC1L, MPC2, NCOA1, NCOA2, NHERF1, NMUR2, NOS2, OC90, PLA2G12A, PLA2G12B, PLA2G1B, PLA2G2A,
PLA2G2C, PLA2G2D, PLA2G2E, PLA2G2F, PLA2G3, PLA2G4A, PLA2G5, PMP2, PNPLA8, PPARD, PROCA1, PSAP, RBP2, RPS6KB1, SFXN1, SFXN3, SFXN5, SLC10A1, SLC10A2, SLC10A4, SLC10A5, SLC10A6, SLC13A2, SLC13A3, SLC13A5,
SLC15A4, SLC16A1, SLC16A11, SLC16A12, SLC16A13, SLC16A14, SLC16A3, SLC16A4, SLC16A5, SLC16A7, SLC16A8, SLC16A9, SLC17A5, SLC17A6, SLC17A7, SLC17A8, SLC19A1, SLC1A1, SLC1A2, SLC1A3, SLC1A4, SLC1A5, SLC1A6, SLC1A7, SLC22A1,
SLC22A13, SLC22A2, SLC22A6, SLC22A7, SLC22A8, SLC23A1, SLC23A2, SLC25A1, SLC25A10, SLC25A11, SLC25A12, SLC25A13, SLC25A15, SLC25A17, SLC25A18, SLC25A2, SLC25A20, SLC25A21, SLC25A22, SLC25A29, SLC25A38, SLC25A44, SLC25A45, SLC26A1, SLC26A10,
SLC26A2, SLC26A3, SLC26A4, SLC26A5, SLC26A6, SLC26A7, SLC26A8, SLC26A9, SLC27A1, SLC27A2, SLC27A3, SLC27A4, SLC27A5, SLC27A6, SLC2A1, SLC32A1, SLC35D1, SLC35D2, SLC36A1, SLC36A2, SLC36A3, SLC36A4, SLC38A1, SLC38A10, SLC38A11,
SLC38A2, SLC38A3, SLC38A4, SLC38A5, SLC38A6, SLC38A7, SLC38A8, SLC38A9, SLC3A1, SLC3A2, SLC43A1, SLC43A2, SLC44A1, SLC44A2, SLC44A3, SLC44A4, SLC44A5, SLC46A1, SLC47A1, SLC51A, SLC51B, SLC5A12, SLC5A6, SLC5A8, SLC66A1,
SLC66A1L, SLC6A1, SLC6A11, SLC6A12, SLC6A13, SLC6A14, SLC6A15, SLC6A17, SLC6A20, SLC6A5, SLC6A6, SLC6A7, SLC6A8, SLC6A9, SLC7A1, SLC7A10, SLC7A11, SLC7A13, SLC7A2, SLC7A3, SLC7A4, SLC7A5, SLC7A6, SLC7A7, SLC7A8,
SLC7A9, SLCO1A2, SLCO1B3, SLCO1C1, SLCO2A1, SLCO3A1, TMEM44, TSPO2, TTYH1, TTYH2, TTYH3, UCP2, VPS54
